Gene list: superficial stratum of PcPV
Species: Mus musculus (genes given as human orthologs)
Database: Harmonizome dataset Allen Brain Atlas Adult Mouse Brain Tissue Gene Expression Profiles
Set type: tissue
Association: gene-tissue associations by differential expression of gene across tissues
Measurement: gene expression by in situ hybridization

High expression (984):
TACC3, IGHMBP2, SCAF11, DKK1, ELL3, TOMM40L, NID1, NFKBIL1, CKMT2, USPL1, SLC25A45, BCHE, ZC3H7B, MFAP5, NMNAT1, CTSF, LRCOL1, NYX, GBP6, BMAL2, LAMA1, CEL, WDR38, EFNA2, ZPLD1,
DMRT1, SLC13A3, VPS18, SLC38A11, ADAMTSL1, CCR2, ARR3, TSPOAP1, HDAC10, OR8H1, ADGRF4, ANGPTL3, EIF3L, PHEX, GRXCR1, PGM5, DSE, RAG1, C5orf46, TRIML1, HIPK4, SELENBP1, RPP40, PIAS2, FAM180A,
NR2E3, HORMAD1, SLC30A1, SLC30A8, KPLCE, SLC6A13, ITM2A, SLC22A25, COPS7B, KNL1, NFYC, YBEY, PTGIS, SGCE, PRSS58, NOTCH3, NT5C2, LRRC19, IL12RB2, ISYNA1, TMEM140, CYB561A3, DIAPH3, SERPIND1, GRP,
MICALL2, HAUS3, CES4A, RAB19, DUOXA2, MRC1, MRI1, IL10, MAD2L1, ACOT8, OPN4, SPATA46, NLRP4, TXK, MYL9, ZNF35, GPR141, PARP3, NQO2, BTNL2, ZNF580, UNC45B, KCNU1, OTOP3, BTC,
ANGPTL2, FCGRT, NR1H3, PRDM6, GARIN1B, ZNF638, COLEC12, UGT3A1, ITK, TCF19, CLEC12A, RASSF7, SH3TC2, MBTD1, CES3, KCTD19, PKIA, AP3D1, TMEM150B, IFI16, STYXL2, LRRC39, PWWP3B, ZBTB6, PP2D1,
EFCAB7, FCMR, AURKC, PTPN6, COL1A2, ZNF691, SPMIP5, UBE2L6, RAD51D, NSF, BTBD7, SYTL3, C15orf40, LRIG3, GK, THOC1, REEP3, WDR44, PRRG4, AXL, ACKR5, DPY19L4, LEMD2, ECM2, ARSI,
NOXRED1, LYSET, UGT1A1, BLOC1S4, PROS1, PALLD, NUDT17, RRP9, OVCA2, KCNK6, ADCY10, BARX1, USP36, C15orf61, LIPI, MMP8, C1orf185, PHAF1, CYTL1, VSTM4, SEPTIN12, VWF, IL1R1, PRR9, GCM1,
FAM110C, SEPTIN10, ADGRE5, OR4D5, ECM1, TRMT44, FOXD1, PEX12, C1QA, SYAP1, CD93, LGSN, PCDHGA4, SPATA19, TSLIG1, LYZ, ZNF496, APOA2, CHDH, REEP2, RFT1, RIPK1, PDCD1LG2, NALCN, OR1M1,
TES, ALG8, ETV2, PPP2R5D, SPECC1, UACA, TAP2, OLFM4, PPP1R27, FYCO1, AMIGO3, CALCRL, SMOC1, SIX5, CSHL1, VCAM1, FBXO43, COL1A1, SLC23A2, CLPSL2, TNNT1, CDH19, CFAP276, KLHL30, LCN6,
MYOC, TKTL2, TAAR9, SLC8B1, LAT, CAPG, LOC102723899, TMEM61, SCX, NR1H4, CENPE, RAD9B, NOP2, MMS22L, LRP4, NIBAN2, VCL, ILDR1, SHISA9, TEX47, OTUD6A, NME4, AMDHD1, DTNA, LRG1,
TMEM240, TDRD5, ABCA1, FUCA1, CENPU, IDI1, ZNF354C, SLC6A12, SPON1, FZD2, PDXP, MTM1, PRELID2, KIRREL1, FBN1, PRF1, TIFAB, SEMA3F, NKPD1, LILRA5, ASPG, SLAMF6, SLC22A8, CCDC121, CCR8,
GNA12, EGFL6, FN1, LY86, ITGB7, CREB5, ZDHHC18, GJB2, ASF1A, KRT8, CCDC17, LOC100129520, TMEM171, C5AR2, EIF5A, MICAL2, TRIM68, VSIG8, GIP, PRXL2C, CTSC, SLC6A20, IGFBP7, WNT3A, PTPN21,
LEPR, NLRP6, GJB6, HIGD1C, ZNF804A, SOAT1, CHSY1, TNS3, TMEM181, CIP2A, ARHGAP28, HEPHL1, AMN, TAAR2, RSBN1, TNFRSF1A, GATA5, HP, CPED1, OTOP1, NMI, NAT8, BTBD6, KLHL25, TEX9,
CYSRT1, OR52I2, GLRX2, EDN1, PLAU, CD38, SUCLG2, EFEMP1, BST1, MAD2L1BP, ACTL9, HDAC2, TMEM82, DDX4, TOE1, ATF7IP2, TTC21B, JAK2, SYPL2, LTBP4, SCARF2, NT5C3B, GCM2, PPIA, CLEC4G,
NUP88, TSC22D2, IGF2, SRGAP1, IRF7, SNX4, AGFG1, NIFK, RNF135, SPARC, ZNF711, C7, CLDN18, POLE2, SMC4, ITGB2, CFL2, SASH3, GFOD2, MIOS, RAPGEF3, HYAL2, CTNND1, MOCS3, CIITA,
P2RX7, WTIP, ALDH1A2, C1QC, CCL20, SDHAF3, OOSP2, JRKL, WNT9A, TM4SF4, FOXH1, FAM89A, MXRA8, PABPC4L, PRMT7, CDC14B, HVCN1, TRPA1, AKAP3, PKDREJ, PLAT, UNC13C, ENG, DNAJC19, MLLT6,
DUSP18, RNF141, ZDHHC16, IL18R1, FAM47A, CDH5, UGT2A1, RECQL, AIRIM, SERPINB7, RBM6, GOLPH3L, CFAP20DC, WBP4, BPIFB3, CBLN2, CFH, SLC16A12, ANGPTL7, ZNF658, NADK2, ARL5C, SOCS4, ZNF367, OSMR,
ADAM2, GNAT1, ELK4, KRT76, TGIF2, BCO1, NXT2, STOML3, GLI3, TMEM217, STX19, ACY1, SLC43A1, ALOX12, LARP7, FOXC1, CPSF4L, SLC29A1, MRO, EEPD1, KLF2, MITD1, TBX22, LPCAT3, KLF4,
IL33R, CCDC158, CYSLTR2, SERP1, PQBP1, MFNG, ACTRT3, CLP1, CFAP53, RSL24D1, CHST11, CAVIN4, EPHX2, COMMD5, ECI1, CENATAC, ZFHX3, CRNKL1, SACK1F, C2, DENND6A, ITIH2, ADGRE1, TUSC1, GRN,
IRGM, TSG101, SLC16A3, TNNI2, RHOH, ZFP41, AADAC, THRAP3, NSL1, ST14, CD14, PCYT1A, TMEM64, PCNX1, CCDC136, KRTCAP3, ISLR2, OR4K2, IFIT2, HS2ST1, TIRAP, NRL, ADGRF5, POR, NXNL2,
ATP2C1, HEPH, HTRA3, CEP192, TEDDM1, AEBP1, MYL2, PTPRE, SLCO2B1, SAP18, CEP250, CRY1, UVSSA, GLI2, LIMA1, DUSP12, KRT25, SH2D1A, SLC7A11, KATNA1, NR1I3, IL24, OLFML3, KCNC2, CST8,
PLCZ1, ARSA, RBP2, UPP1, ZC3H12A, ADGRL3, PKD2L1, NEK3, ABCA6, ERAS, KIF16B, TK1, AMN1, ZP3, HIC1, CFAP119, STK33, SLC22A12, TRMT10B, LSP1, PRKD2, ADAD2, CDK2AP2, MRPS28, CAPRIN2,
RHCG, MMP10, RASAL3, TSHZ1, GAL3ST4, CFAP90, NIM1K, ZNF583, RBP4, PTH2R, AMPD1, RPS27L, ZNF567, SPACA1, SASH1, FCER2, ICOS, ALOXE3, SERPING1, TBCCD1, KLHL34, MUSTN1, CCR1, ITGB3, ZNF780B,
HSF2BP, C8orf76, NUP85, DMRT3, KLF3, NME8, URB2, TLX3, KCNK7, CIAO2A, CSTF3, GOLT1A, SLC26A11, SLC25A20, TKFC, CCDC159, MS4A13, BCAS1, ABCA9, ZNF627, ALOX5AP, ANKLE1, MCOLN2, MEGF6, TESPA1,
MNS1, CCN5, PLCB4, POLR3GL, CNOT3, TMEM52B, CNGA1, TNFRSF18, IL1RAP, YAE1, PDGFB, GPR119, ARHGAP30, CFAP74, ARPC5L, FLI1, MZT1, STMND1, COL4A6, OR3A3, STAB1, ZSWIM1, ZMAT4, RFC2, PCDHGA6,
CHD9, STYK1, GAMT, DAPL1, SLC27A3, ZNF292, OR2T1, ADGRD1, CLMP, THBD, PSMB5, TCHHL1, ASPRV1, PTPN3, ASXL3, FBLN5, MET, WIPF1, NMU, SGF29, POLR3G, ASTL, RNF111, ADAP2, FBLN1,
VTN, CDCP2, SEMA3D, TICAM1, TBX19, TIGD5, SPACA7, TOX, VIL1, ADAMTS14, AK3, CLCA1, ALDH7A1, TXNDC2, TRIM26, CILK1, RGS16, FCRL1, LY6G6D, IZUMO1, TEK, CRIP1, TCF7L2, CALHM5, FCSK,
CD209, TMEM221, SUPT5H, JHY, PRDX4, LCA5L, CP, TEX12, PASK, FCER1A, SLC22A13, SERPINB13, TMPRSS11D, RXRG, PHF7, IGF2BP2, CNMD, DNLZ, CPXM2, TMCC3, QTMAN, HK2, ANKRD65, KREMEN1, CLEC4M,
NR3C2, MPPED2, SURF6, AP1S3, GALNT5, RCSD1, RPAP2, ADAM29, RAP1GAP, MAGEE2, COP1, KLC3, AGPAT2, MB21D2, TAF3, NPAS4, NRARP, CHAT, CAVIN1, SP6, TLR6, KRT27, TLCD4, POU3F2, TNFSF15,
TRIM8, TRIB2, TSPO2, PIGM, PDGFRB, DUS2, CCDC117, ATP2C2, KCNMB2, MYO1D, SCLY, NTAN1, PIWIL4, P2RX1, MCUB, SPATA21, THBS2, ACOT4, ORMDL1, JDP2, UTP4, SYCE2, ITGAL, NID2, OR4E2,
HAL, GIGYF2, CHP2, CACNA1G, PIGN, CPS1, TBCK, CNFN, HOGA1, GZMK, PHGDH, ZNF750, H3C15, PDE3B, GCAT, RHPN1, SENP2, BAIAP2L1, LDLRAP1, IL10RA, TRIM21, TBC1D21, CNOT10, GANC, LOC152586,
CKAP4, PALM2AKAP2, CCL19, ISLR, LYPD8, RRAS2, IFT57, UTP11, STK4, VEGFC, PLEK2, BHLHE23, NINL, PEAR1, OR51F2, GPR15, PDP1, HES3, GRB14, DDX6, CHFR, ACSL1, FGFBP3, IL1RAPL2, F13B,
OR4M1, TERB1, LCN12, UCHL1, BLNK, P2RY12, CITED2, VPS72, TLL1, SLC15A1, LAPTM4A, IGFBP5, CUX2, ZDHHC13, OR11H6, AQP8, SLC2A1, PWWP2A, GSTM4, ALPK1, CCR9, SEPTIN5, ITIH4, ACSF3, SLC2A4,
CEMIP, VAX2, GMDS, DOCK5, EPAS1, PRELP, TSSK2, MAP7D3, ANKEF1, CNKSR1, NCKAP1L, POP4, GGT7, RBAK, RAI2, ZNF524, TLE5, IER3, NANS, KIRREL3, ADAM20, ANXA10, TAF2, GLIS3, CLMN,
FBXW10, ZFYVE19, CCDC12, ZNF22, PLEKHG1, LHFPL6, CLIC1, ELF1, GJC1, ERCC6L, ADARB1, EGFL7, ATF7, ITGA11, UPK1A, RASL12, RUNX1T1, NOB1, TERF2IP, ERMAP, OR10P1, TXNIP, FIGNL1, SH2D6, RSRC1,
GPR12, SEPTIN14, FBRSL1, SLC9A4, WDR73, FOXR2, STARD6, CYBA, PUS7L, NTNG1, GTF2F1, LIPM, SLC71A2, ACADSB, SLC12A9, MEGF10, IAPP, EGFR, ROBO4, GPR146, GGT6, PARP14, SLC26A6, CCDC182, OLFML1,
TBC1D22A, CNTF, UCP1, SOD3, FNDC8, MMP21, DCAKD, HERC6, C16orf78, TGFB1, RBP1, GRID2IP, FAT4, SPATA4, KLRD1, RNH1, WASHC4, C10orf53, TIE1, NECAB1, ARHGAP6, LYG1, RASL10A, CBY1, INO80,
TMIE, FITM1, ZFP36, BAX, LY75, GASK1B, GPN2, UCP3, SERPINH1, CDCA5, RAD9A, FAAP24, RGS7, TTC36, TMEM263, INPP4B, CAD, IRAG1, AREL1, LLGL2, CARNS1, COMMD3-BMI1, GPR132, ATM, FGF21,
LCP2, MMP28, LRRC25, CYP2C9, CD300A, NEUROD6, GINS4, CCDC177, ANKRD40, ANKRD34C, RPA3, GRAP, RBM48, SIPA1L3, C8orf74, NEMP2, FAM221A, ANKRD26, NELL1, ADAMTS19, HLA-DQA1, NEK4, NIPAL1, CDNF, BSND,
CUL1, TMEM177, TSTD1, MYOCD, MEX3A, WFIKKN2, CD47, SLC3A1, COL13A1

Low expression (608):
TMED3, TMEM185A, GIMAP4, H1-2, CRYBG2, SRD5A3, YARS2, C2orf42, MSH4, FASTKD2, LSM3, AP1AR, DNAH6, MRPS25, TM2D1, TTC9C, UBE2Q2, C16orf86, SLC61A1, MED23, CEP89, BMPR1B, HIBCH, DRAM1, SIRT4,
BCKDK, VHL, NRG4, DND1, PIGF, RIDA, CLN6, CELA2A, DNAL1, MSH2, MARS2, OR4N5, RGS20, TNFRSF10A, F7, ZNF799, TIGD3, PRPS2, TLX2, PFKFB3, PRDM4, BIRC5, BEAN1, THUMPD2, MYCT1,
ZNF260, GHRH, TBC1D19, DEPDC7, ING3, ADAT2, TCTN2, FHAD1, SRL, CCL3L3, SMIM5, ATG16L1, GJA3, CCDC122, TRMT11, PRRX1, PDCD6, USO1, MTO1, TCP11L1, STAG2, BRCA2, NTN3, PYCR2, PNPT1,
MINAR1, MPHOSPH9, TSPAN15, RUBCNL, MIEN1, FPGS, CCDC61, CEP55, B3GAT3, DENND3, BMP10, DIPK2A, GATAD1, IDUA, RPP25L, MRPS23, PPP2CA, PDPN, CPNE3, DACH2, FAM53C, MOB3A, STX3, RIOX2, SPECC1L,
ACP1, IGF1, CYB561D2, TOR2A, NT5DC1, GNG10, SENP5, TPP2, TRARG1, FOLR2, TMEM121, SLC24A5, SPRTN, APOO, CTDP1, PCYT1B, PIP5K1B, RALA, HMBS, RNASEH1, PIGK, SERTAD2, ARID3A, ART4, FOXN4,
ZNF879, SYNC, NHEJ1, RABGAP1L, EPM2A, PAK5, MRPS2, EBPL, RAB8A, MRPL21, CASC3, TMEM204, FAM184A, TNPO1, METTL9, NOTUM, CSPP1, INTS12, CIMAP1C, SDF2L1, BCL2L13, LIN28B, H2AC15, EMC6, PRKAR2A,
BBS5, PTRH2, DHX38, POLH, DNAAF19, ENY2, FCN1, HOXB1, HPCAL1, EPPIN, SLC17A2, LPCAT2, OTUD4, PHB1, DTWD2, LSG1, TYW3, ANKAR, LPCAT1, MRPL9, HS3ST2, BABAM2, GINS1, RALGPS1, ASB9,
LSM10, TACR2, FABP1, CCDC32, FANK1, PRSS50, TCFL5, ODAD3, LRRC27, IRF8, RXYLT1, RALB, ME2, CAPSL, DRC7, C20orf96, CCDC126, NOTCH4, UFD1, IRGC, CHST10, FREM1, ATG12, CNGA2, KCTD20,
PTPN1, MSH6, CD72, ZBTB41, CCDC178, UTP14A, SNX13, GNS, XKR6, NDUFB4, NME2, MIF, ZC3H8, ACTL6A, AASS, RPS17, STK40, CYP24A1, EEF1E1, TEX22, CD3E, CFAP69, SLC35F5, TEX261, APOM,
PLSCR4, ANAPC13, IL36A, CHSY3, GALNT2, POT1, NAV1, FILIP1, DIS3, KDM4D, PYY, THADA, WDPCP, DUSP9, PRAP1, DIP2C, METTL23, FAM170A, RNF38, BRAP, NSUN6, SNRPD3, DNAJB7, ARMCX5, MGAT2,
SELP, NAGK, HSD3B2, SPATA31G1, ERN1, NFKBID, SMIM8, XIRP2, PRMT3, FAM117A, ZNF628, DDAH2, PATL2, ACVR1, LOC100129361, BPIFB1, FMNL3, POLM, SLITRK4, SLC25A36, EAF2, OSTM1, GPR75, MRPL18, SAXO4,
FANCI, AAR2, ASB14, MGARP, PRDX2, RIIAD1, GPR62, ANKRD61, SNRPB2, DEGS1, ZNF408, DMBX1, MAOB, VEPH1, ABCA4, C10orf90, KATNBL1, RB1CC1, ELMOD2, COL6A6, ATG2A, PRSS27, ERVFRD-1, PHOX2A, ZBTB40,
LRRC14, ZNF444, IFT140, TMEM62, TGM5, PDE8A, ZDHHC1, CD274, PROSER1, TRIM39, KLHL15, DDX47, MRPL12, SRPK3, CCDC185, NODAL, SLC7A5, NHLRC3, TYSND1, QTGAL, PANX1, ALOX5, RAMAC, USP43, SH3PXD2A,
ERI1, PCDHB5, LEMD3, IFT27, FADS3, ACACB, NDUFA7, GHRL, ROR1, MIER2, APOBR, SLC39A9, ABT1, AADACL4, CCL17, SPMAP2L, ADGRG3, INHBE, TTLL11, COPS6, REC114, MRPS33, OR1D2, CRYBA2, CIMIP5,
H1-3, BPNT2, CMPK1, GPR6, EID2B, REV3L, TTK, TRIM27, POLR2B, AGBL4, CCDC71L, PREX1, RPP14, TICRR, CHEK2, PCBD2, LCOR, RD3, NDUFAF1, XPNPEP2, ITGB1BP1, ADAMTS10, STK11IP, GALC, MCTS1,
SEPHS2, NTAQ1, RAD18, PLK3, OTULINL, C1orf159, UBE2D3, GPR61, RPS27A, TMEM120B, AASDH, ONECUT2, TRIM72, PARPBP, PRPF18, TRIL, SLC5A1, DNAJB4, STK3, ETFDH, PRSS35, PROK2, SIT1, TEX35, TBX20,
HOXA2, PCDHB14, CEP126, NRBP1, FAM228A, FDXR, ZFAND2A, TAS2R16, IDH1, SLC25A31, SLC38A7, CHMP3, ADAMTS18, LRRC71, VCPKMT, SEC23A, MFSD12, BIRC2, HM13, TASP1, SYK, PARP4, ANKS3, PSMB4, NAT10,
HMCN1, ANKS6, ACER1, PLET1, MSRB3, SMARCA4, CPXM1, SLC33A1, LMCD1, DNHD1, GALNT7, CASP8, TXNRD3, CHST7, MAP9, PURG, GUCY1B1, BARX2, RAPSN, MED21, PSMD13, PTGER1, CEP295NL, FNIP2, PTP4A2,
RSBN1L, SCP2D1, ATP23, DPP8, AKR1B1, LIMD1, MBD3, ITPA, SALL1, KLHDC1, L3HYPDH, CCNL1, CYP2U1, DENND4A, DPH7, CCDC18, STXBP3, AGAP1, NUCB2, BLTP3A, C4orf46, HACL1, ATG7, RBPJ, DNAJB9,
RETREG1, RDH12, IPO5, CNIH2, CAND2, NIT2, IGSF5, CKAP2L, CAPN3, ALG10, TTC27, PFAS, GPRIN2, SRR, LYPLAL1, SMIM7, GABPB1, BACH2, ALPK2, SCAP, P2RX2, USP53, LARS2, POPDC2, ZNF592,
DGUOK, ARHGAP15, APMAP, ST6GALNAC1, C2orf68, DIO1, RNF186, SLC71A1, DENND4C, LMF1, ZNF142, RNF166, SEPTIN3, CTBS, USP5, CHRNB1, TONSL, DDX21, PIK3CG, AANAT, ZNF208, ZFC3H1, KRTCAP2, XCR1, TCEA3,
MYO10, TPGS1, DNMT3A, SCN7A, CSNK1G2, EXOC5, ZNF395, TBX3, CPNE1, SPATA16, DYDC1, ABRAXAS2, TNFRSF14, PIERCE1, COMMD10, CHAC1, C22orf23, RANBP6, RAB39B, SPMAP2, SHQ1, PPP2R3C, METTL5, FOXS1, SRBD1,
GSTCD, WASF3, AAAS, MRGPRX3, UBE2D2, CUL4A, CHCHD4, MRPL54, IFT81, NCOA7, NPC1L1, ALG6, FIBP, KLHL14, CDK15, HSD17B10, TMEM247, METTL14, UQCR10, EIF3D, FTMT, MOSPD2, ARL6, MRPL47, TIGD4,
ENTPD5, IFIT1, SPTSSB, UBXN11, RAC2, TOP3A, MCM3AP, PNPLA5, CCDC127, LGALS12, LOC100506944, KIFC3, HOXB3, KRT84, LMLN, MFSD11, NDUFC2, PRKRA, CDKN2B, TIMM13, GNB3, SPDEF, HACD1, GLI1, KBTBD12,
SCAMP3, IARS2, CD3G, MIA3, GADD45GIP1, FNDC10, WDR18, TRPM5
